Set: UBE2I
Species: Homo sapiens
Database: Enrichr library BioPlex 2017
Set type: proteins that physically interact with the named protein or belong to its complex
Resource: http://bioplex.hms.harvard.edu/

Genes (10):
B2M, NEMP1, RAN, RANBP2, RANGAP1, RCC1, SAE1, SUMO2, SUMO3, UBA2
